# Prelimbic area

Organism: Mus musculus
Source: Enrichr library Allen Brain Atlas
Set type: genes expressed above or below the brain average in a brain structure
Resource: http://www.brain-map.org/

Up-regulated or higher (301):
Aatf, Abhd8, Abi1, Aco1, Actr8, Adam10, Adgrf1, Adh4, Agbl3, Agl, Ahctf1, Aipl1, Aldh1a3, Aldh3a1, Aldob, Alpk3, Aqp8, Arhgap1, Arid5a, Armc1, Arvcf, Asb15, Asb7, Asnsd1, Atl1,
Atp5mc1, Atp6v0c, Atp9a, Atxn7l3b, B3galt1, Bak1, Bank1, Bard1, Bbs1, Blvrb, Bmp3, Bpifa2, Btn2a2, C14ORF180, C17ORF80, C19ORF57, C1d, C1ORF52, C4ORF46, C9ORF131, C9ORF171, C9ORF41, Capn5, Casc3, Ccbe1,
Ccdc125, Cdk13, Cdk2, Cdk2ap2, Cdk5rap1, Cdkn2b, Cdyl2, Cfp, Cggbp1, Chrna9, Chsy3, CLEC18B, Clec4a2, Cnrip1, Cog3, Copz1, Creg2, Crkl, Csn2, Cst6, Ctdp1, Dcst1, Ddx50, Decr2, Dedd,
Dennd1a, Dgcr8, Dhx57, Dmac2l, Dnajc13, Dnmt3l, Dntt, Doc2a, Dok3, Dpys, Dyrk1a, Echdc2, Eif2s2, Eipr1, Elp1, Entpd8, Epcam, Ephb6, Evi5, Fbxl2, Fgfbp1, Figla, Frem2, Frmpd4, Fubp3,
Gadd45g, Gatc, Gfra2, Gins2, Gipc1, Glt8d2, Gnl1, Gnl2, Gpat4, Gpr141, Gpr19, Grk5, Grm3, Gspt2, Gtf2h3, Guf1, Heg1, Higd1c, Hip1r, Hkdc1, Hpgd, Hpse2, Hspbp1, Ifrd1, Il1rn,
Ipo5, Kcnb2, Kcng2, Kcng3, Keap1, KIAA2026, KIF4A, Kif5c, Klhl18, Lactb2, Lama4, Lrig3, Lrp4, Lrrc19, Ltk, Ly9, Man2b2, Map3k10, Mbd3l1, Mbip, Mcph1, Mea1, Med11, Mphosph10, Mpzl3,
Mrm2, Mrps34, Myl4, Naa25, Ndufa2, Neo1, Neu1, Neurog2, Nfkb2, Nfxl1, Nhp2, Nlgn1, Nol4, Nos3, Nudt16, Nudt18, Nup205, Nup210l, Obi1, Ogfod2, Or4q3, Or51i2, Or52i2, Ormdl1, Ostm1,
Oxa1l, Pa2g4, Pak1ip1, Palm3, Palmd, Pcid2, Pdcd5, Pdgfb, Pdgfc, Pef1, Pip5k1a, Pkmyt1, Plekha3, Plpp7, Pm20d2, Pmepa1, Pmm1, Pmpca, Polr1d, Polr1h, Polr2k, Pou2f2, Ppm1k, Ppp3r2, Prdm15,
Prkn, Prpf18, Psmb6, Ptp4a3, Ptpn1, Ptprh, Rab20, Rab26, Rack1, Raph1, Rbm45, Rfx1, Rit1, Rnf114, Rnf186, Sag, Rorc, Rtl6, S100a6, Sbno1, Sec61a2, Sec61b, Sec61g, Selp, Septin9,
Serinc4, Serpina12, Sft2d1, Sh3bgrl3, Shisa5, Slc12a1, Slc16a8, Slc22a2, Slc30a10, Slc35f5, Slc3a2, SLCO1A2, Smarca4, Smndc1, Smpd1, Smpx, Smyd3, Spaca4, Spock1, Srsf10, St6gal2, Stk40, Stx7, Susd4, Susd5,
Svop, Syf2, Syngr1, Tarbp2, Tbk1, Tctn2, Tdrd6, Tes, Tesk1, Tfr2, Tmed9, Tmem240, Tmem63c, Tmem64, Tmem74, Tnnc1, Tpd52, Trak2, Treml1, Trim21, Tshr, Tulp3, Ubap2, Ube2e3, Ube2o,
Ube4a, Ulk3, Usp14, Usp37, Usp47, Utp15, Uxt, Vapa, Vhl, Vmp1, Vps4b, Wdr26, Wdr48, Wipf2, Wipi2, Wnt7a, Yipf1, Yy1, Zfp661, Zfp786, Zmym6, Zmynd15, ZNF292, ZNF565, ZNF839,
Zscan21

Down-regulated or lower (300):
Naga, Cmtm5, Abhd3, Hmg20b, Ppcs, Glp1r, Gmps, Gltp, Lim2, Arrdc3, Dtx3l, Crybb2, Ltbp3, Cox10, Dnali1, Ifng, SERHL2, Mme, Zng1, Ciao1, HIST1H2BI, Birc7, Ush1c, Myo1d, Aspa,
Cyp2s1, Fshb, Mtrr, Nipsnap3a, Igf2bp3, Naaa, Fgfr3, Cmtm7, Scara5, Wdr86, G3bp1, Dbi, Tsfm, MGC50722, Acsbg1, Chdh, Parp16, Qdpr, Slc38a4, Cdkn2d, Tmem204, Zfp92, Bcl2l12, Padi6, Slco4a1,
Rabl2, Fbln1, Gjc3, Frmd4b, Tfap4, Stard10, Wnt2b, Sema3f, Plcd4, Vdr, Clic6, Pdk3, Nup37, Znhit6, St8sia6, Slc45a3, Prlr, Pdlim2, Slc4a2, Sparc, Usp54, Arhgap24, Dock10, Dach2, C11ORF53,
Adamts14, Krt25, Col9a1, Nacc2, Adm, Ttll3, Gins4, Cryab, Crot, Map3k6, Fsd1l, Nrsn2, Phactr2, Mcf2, Sdsl, Slc25a24, Pcdh9, KIAA0020, Elovl5, Fkbp14, Ttc12, Igf2bp1, Fance, Cox6b2, Tmem219,
Tdrd9, Cdh22, Foxr2, Slc17a6, Cdc45, Satl1, Tanc1, Prr5l, Cfap57, Lrrc1, Crem, Mrps24, Galm, Cenpq, Ccdc137, Il6st, Ucn3, Stard9, Ift52, Kif5b, Pkp1, Rassf4, Rab27a, Galr1, Cat,
Tacr3, C14ORF37, Nxph4, Slc22a5, Mrpl39, Hgsnat, Mc1r, Itgb4, Btd, Pctp, Prr15, Pde3a, Aimp2, Cyp26b1, Gfi1, Wnt1, Ca2, Rgs3, Mrps35, Ube2r2, Rps24, Wnt10b, Crygc, Unc5b, Gatm,
C7ORF34, Nit2, Ece2, Zdhhc12, Orc3, Rhbdf2, Zfp423, Drd2, Sun2, Rcan3, Ttyh2, Pglyrp1, Gpr84, Zdhhc20, Mtus1, LOC100652824, Arhgap22, Spice1, Inpp4b, Gpld1, Rc3h1, Cachd1, Fnta, Ccdc127, Slc28a2,
Commd5, Mtmr10, Tbrg4, Pou2af1, Ublcp1, Vwa1, B3galt5, Slc25a33, Calml4, Lmbr1l, Me2, Sema6d, Selenop, Bcam, Sgpp2, Osmr, Dcaf10, Rnase4, Fam199x, Tmem205, Exosc3, Tssk2, Atp5pf, Ndst4, Rcbtb2,
Cryba1, Tmem125, Rhog, Prmt7, Sox10, Dok7, Lrrc49, Pnpla7, Rnf185, Ptgds, Endod1, Csrp1, Tspan2, Tubb4a, Retn, Hmgcs2, Rec8, Mex3a, Peg10, Nectin4, Aifm2, Ptafr, Dlk1, Lamb2, Fam178b,
Kank4, Pla2g7, Pla2g10, Zbtb20, Mrgprf, Il17rb, Tmem126b, Pomc, Arhgef40, Blmh, Dpy19l4, Adgre5, Rab30, B4galt4, Sigmar1, Hcn2, Kcnj10, Frrs1, Tnni1, Tspan9, Slc4a4, Adss1, Cldn11, Nfkbie, Tmt1b,
Eml6, Sned1, Vsx2, Slc6a9, Cdh23, Cd82, Ltb4r1, Unc119, Gabrg1, Map2k6, Sema6a, Tyw1, Fgfr2, Siah3, G6pc2, Aldh1l1, Irag1, Msn, Glul, Adipor2, Aga, Rbms3, Pdc, Kctd5, Ints9,
Mbp, Slc41a3, Mepce, Greb1, SERPINB1, Osbpl6, Adamtsl4, Card9, Nudt21, P2ry1, Foxp3, Dpysl4, Ca14, Rgs10, Gckr, Tns1, Tmem38b, Guca2b, S100a16, Lama1, Lrrc32, Carhsp1, Igsf10, Mog, Ppox
